Organism: Homo sapiens
Source: DisGeNET, all sources
Class: Finding

Score 0.1 to 0.3 (8):
- G6PD (glucose-6-phosphate dehydrogenase)
- CFH (complement factor H)
- CFI (complement factor I)
- CD46 (CD46 molecule)
- PIGA (phosphatidylinositol glycan anchor biosynthesis class A)
- CASK (calcium/calmodulin dependent serine protein kinase)
- NT5C3A (5'-nucleotidase, cytosolic IIIA)
- HELLPAR (HELLP associated long non-coding RNA)

Disease: Hemoglobinuria
UMLS: C0019048
